# Usher syndrome type 1B

Organism: Mus musculus
Source: Alliance of Genome Resources disease annotations
Evidence codes: IEA electronic annotation

An Usher syndrome type 1 that has material basis in homozygous or compound heterozygous mutation in the MYO7A gene on chromosome 11q13.

Associated genes (1):
- Myo7a (myosin VIIA): implicated via orthology, IEA based on MYO7A (Hsa), Myo7a (Rno)

Identifier: DOID:0070655
Synonyms: USH1B; Usher syndrome type IB
Parent terms: is a Usher syndrome type 1
